primary miRNA binding
Homo sapiens, miEAA, miRPathDB GO Molecular function mature

microRNAs (12):
hsa-miR-30d-5p hsa-miR-15b-5p hsa-miR-18a-5p hsa-miR-145-5p hsa-miR-205-5p hsa-miR-23a-3p hsa-miR-652-3p hsa-miR-200b-3p hsa-miR-4290 hsa-miR-200a-3p hsa-miR-323a-3p hsa-miR-708-5p
